Gene set: Anisometropia
Species: Homo sapiens
Database: Enrichr library Jensen DISEASES
Set type: genes associated with a disease
Resource: http://diseases.jensenlab.org/

Genes (14):
PLAAT3, DSE, DPT, A1CF, TRARG1, EED, SACK1H, ADAMTSL4, CYLC1, DDT, IFITM2, CHN1, COG8, GREM1
